cytoplasmic side of plasma membrane
Pseudomonas aeruginosa PAO1, Gene Ontology annotations

The leaflet of the plasma membrane that faces the cytoplasm, including any protein embedded in, attached to, or peripherally associated with it.

Identifier: GO:0009898
Synonyms: internal leaflet of plasma membrane; internal side of plasma membrane
Parent terms: is a cytoplasmic side of membrane; part of plasma membrane
Aspect: cellular component
Evidence codes: IBA biological aspect of ancestor; IEA electronic annotation

Genes annotated directly (6):
- fleN (flagellar synthesis regulator FleN): is active in, IBA
- ftsA (cell division protein FtsA): is active in, IBA | located in, IEA
- minD (cell division inhibitor MinD): is active in, IBA
- putA (bifunctional proline dehydrogenase/pyrroline-5-carboxylate dehydrogenase): is active in, IBA | located in, IEA
- rne (ribonuclease E): located in, IEA
- tadZ (hypothetical protein): is active in, IBA
